# PCCA

Organism: Homo sapiens
Source: miEAA, miRTarBase mature

microRNAs (8):
hsa-miR-26b-5p, hsa-miR-455-5p, hsa-miR-568, hsa-miR-7152-5p, hsa-miR-486-5p, hsa-miR-15b-3p, hsa-miR-4326, hsa-miR-155-5p
